Autosomal recessive inheritance (part 9 of 9)
Homo sapiens, Human Phenotype Ontology gene annotations

A mode of inheritance that is observed for traits related to a gene encoded on one of the autosomes (i.e., the human chromosomes 1-22) in which a trait manifests in individuals with two pathogenic alleles, either homozygotes (two copies of the same mutant allele) or compound heterozygotes (whereby each copy of a gene has a distinct mutant allele).

Identifier: HP:0000007
Synonyms: Autosomal recessive; biallelic_autosomal
Parent terms: is a Mendelian inheritance

Genes with this phenotype in their diseases, continued:
- RRP12: Idiopathic Basal Ganglia Calcification 11 (OMIM:621452)
- MAT1A: methionine adenosyltransferase deficiency (OMIM:250850)
- SVIL: myofibrillar myopathy 10 (OMIM:619040)
- SULT2B1 (sulfotransferase family 2B member 1): ichthyosis, congenital, autosomal recessive 14 (OMIM:617571)
- GAMT: guanidinoacetate methyltransferase deficiency (OMIM:612736)
- TGM3: uncombable hair syndrome 2 (OMIM:617251)
- DBR1: xerosis and growth failure with immune and pulmonary dysfunction syndrome (OMIM:620510); encephalitis, acute, infection (viral)-induced, susceptibility to, 11 (OMIM:619441)
- SMN2: spinal muscular atrophy, type III (OMIM:253400)
- GTF2H4: (OMIM:621435)
- ATAD1: hyperekplexia 4 (OMIM:618011)
- PROK2 (prokineticin 2): hypogonadotropic hypogonadism 7 with or without anosmia (OMIM:146110)
- ASAH1: spinal muscular atrophy-progressive myoclonic epilepsy syndrome (OMIM:159950); Farber lipogranulomatosis (OMIM:228000)
- PCK1: phosphoenolpyruvate carboxykinase deficiency, cytosolic (OMIM:261680)
- JAK3: T-B+ severe combined immunodeficiency due to JAK3 deficiency (OMIM:600802)
- PCYT2: spastic paraplegia 82, autosomal recessive (OMIM:618770)
- EFEMP1: cutis laxa, autosomal recessive, type 1d (OMIM:620780)
- CAT: acatalasia (OMIM:614097)
- USP8: ACTH-secreting pituitary adenoma (OMIM:219090)
- BUB1B: mosaic variegated aneuploidy syndrome 1 (OMIM:257300)
- GPHN: sulfite oxidase deficiency due to molybdenum cofactor deficiency type C (OMIM:615501); hyperekplexia 1 (OMIM:149400)
- CDK4 (cyclin dependent kinase 4): primary autosomal recessive microcephaly 31 (OMIM:621507)
- FOXI1: autosomal recessive nonsyndromic hearing loss 4 (OMIM:600791); Pendred syndrome (OMIM:274600)
- SBDS: Shwachman-Diamond syndrome 1 (OMIM:260400)
- COA6: cardioencephalomyopathy, fatal infantile, due to cytochrome c oxidase deficiency 4 (OMIM:616501)
- MEGF8: MEGF8-related Carpenter syndrome (OMIM:614976)
- ATM: ataxia telangiectasia (OMIM:208900)
- RNASEH2C: Aicardi-Goutieres syndrome 3 (OMIM:610329)
- CHUK: Bartsocas-Papas syndrome 2 (OMIM:619339); cocoon syndrome (OMIM:613630)
- CHAT: congenital myasthenic syndrome 6 (OMIM:254210)
- TPI1: triosephosphate isomerase deficiency (OMIM:615512)
- SERPINB8: peeling skin syndrome 5 (OMIM:617115)
- ASNS (asparagine synthetase (glutamine-hydrolyzing)): congenital microcephaly - severe encephalopathy - progressive cerebral atrophy syndrome (OMIM:615574)
- TMEM94 (transmembrane protein 94): intellectual developmental disorder with cardiac defects and dysmorphic facies (OMIM:618316)
- TRDN: catecholaminergic polymorphic ventricular tachycardia 5 (OMIM:615441)
- COL9A3: Stickler syndrome, type 6 (OMIM:620022)
- MASP1: 3MC syndrome 1 (OMIM:257920)
- KIF20A: cardiomyopathy, familial restrictive, 6 (OMIM:619433)
- NUS1: congenital disorder of glycosylation, type Iaa (OMIM:617082)
- AGPAT2 (1-acylglycerol-3-phosphate O-acyltransferase 2): congenital generalized lipodystrophy type 1 (OMIM:608594)
- ARV1: developmental and epileptic encephalopathy, 38 (OMIM:617020)
- NMNAT1: spondyloepiphyseal dysplasia, sensorineural hearing loss, impaired intellectual development, and leber congenital amaurosis (OMIM:619260); Leber congenital amaurosis 9 (OMIM:608553)
- SIX6: colobomatous optic disc-macular atrophy-chorioretinopathy syndrome (OMIM:212550)
- PPFIBP1: neurodevelopmental disorder with seizures, microcephaly, and brain abnormalities (OMIM:620024)
- HTT: Lopes-Maciel-Rodan syndrome (OMIM:617435)
- WASHC4: intellectual developmental disorder, autosomal recessive 43 (OMIM:615817)
- IL7 (interleukin 7): immunodeficiency 130 with HPV-related verrucosis (OMIM:618309)
- DPAGT1: DPAGT1-congenital disorder of glycosylation (OMIM:608093); congenital myasthenic syndrome 13 (OMIM:614750)
- CENATAC: mosaic variegated aneuploidy syndrome 4 (OMIM:620153)
- SV2A: developmental and epileptic encephalopathy 113 (OMIM:620772)
- CLCNKB: Bartter disease type 3 (OMIM:607364)
- CDAN1: anemia, congenital dyserythropoietic, type 1a (OMIM:224120)
- ACTL7A: spermatogenic failure 86 (OMIM:620499)
- KCTD7 (potassium channel tetramerization domain containing 7): progressive myoclonic epilepsy type 3 (OMIM:611726)
- NPHS1: congenital nephrotic syndrome, Finnish type (OMIM:256300)
- CNTN2: epilepsy, familial adult myoclonic, 5 (OMIM:615400)
- CYP7B1: hereditary spastic paraplegia 5A (OMIM:270800); congenital bile acid synthesis defect 3 (OMIM:613812)
- SPINK1: Tropical Calcific Pancreatitis (OMIM:608189)
- ADAMTS3: hennekam lymphangiectasia-lymphedema syndrome 3 (OMIM:618154)
- GPIHBP1: hyperlipoproteinemia, type 1D (OMIM:615947)
- EIF2B3: leukoencephalopathy with vanishing white matter 3 (OMIM:620313)
- FCGR3A: autosomal recessive primary immunodeficiency with defective spontaneous natural killer cell cytotoxicity (OMIM:615707)
- PLAAT3: lipodystrophy, familial partial, type 9 (OMIM:620683)
- PIGB (phosphatidylinositol glycan anchor biosynthesis class B): acrofrontofacionasal dysostosis 1 (OMIM:201180); developmental and epileptic encephalopathy, 80 (OMIM:618580)
- SMG8: Alzahrani-Kuwahara syndrome (OMIM:619268)
- NAGS: hyperammonemia due to N-acetylglutamate synthase deficiency (OMIM:237310)
- CRLF1: Cold-induced sweating syndrome 1 (OMIM:272430)
- TCTN1: Joubert syndrome 13 (OMIM:614173)
- LAMB1: cobblestone lissencephaly without muscular or ocular involvement (OMIM:615191)
- CYP27B1: vitamin D-dependent rickets, type 1A (OMIM:264700)
- ALKBH8: intellectual developmental disorder, autosomal recessive 71 (OMIM:618504)
- SERPINA6: corticosteroid-binding globulin deficiency (OMIM:611489)
- B9D2: Meckel syndrome, type 10 (OMIM:614175)
- CD70: severe combined immunodeficiency due to CD70 deficiency (OMIM:618261)
- BLOC1S3: Hermansky-Pudlak syndrome 8 (OMIM:614077)
- NTHL1 (nth like DNA glycosylase 1): familial adenomatous polyposis 3 (OMIM:616415)
- CFTR: cystic fibrosis (OMIM:219700); autosomal recessive congenital bilateral absence of vas deferens (OMIM:277180)
- PIGK: neurodevelopmental disorder with hypotonia and cerebellar atrophy, with or without seizures (OMIM:618879)
- OTUD6B: intellectual developmental disorder with dysmorphic facies, seizures, and distal limb anomalies (OMIM:617452)
- PTCRA: immunodeficiency 126, susceptibility to (OMIM:620931)
- STX4: hearing loss, autosomal recessive 123 (OMIM:620745)
- TXNL4A: choanal atresia-hearing loss-cardiac defects-craniofacial dysmorphism syndrome (OMIM:608572)
- NHLH2: hypogonadotropic hypogonadism 27 without anosmia (OMIM:619755)
- PERCC1: Diarrhea 11 (OMIM:618662)
- NCKAP1L: immunodeficiency 72 with autoinflammation (OMIM:618982)
- ADAT3 (adenosine deaminase tRNA specific 3): intellectual disability-strabismus syndrome (OMIM:615286)
- LRIG2: urofacial syndrome 2 (OMIM:615112)
- LMAN1: factor V and factor VIII, combined deficiency of, type 1 (OMIM:227300)
- SNAPC4: neurodevelopmental disorder with motor regression, progressive spastic paraplegia, and oromotor dysfunction (OMIM:620515)
- GCLC: gamma-glutamylcysteine synthetase deficiency (OMIM:230450, 1/1)
- KATNB1: lissencephaly 6 with microcephaly (OMIM:616212)
- TUBGCP2: pachygyria, microcephaly, developmental delay, and dysmorphic facies, with or without seizures (OMIM:618737)
- STAC3: Bailey-Bloch congenital myopathy (OMIM:255995)
- TAP2: MHC CLASS I DEFICIENCY 2 (OMIM:620813)
- IRX5: craniofacial dysplasia - osteopenia syndrome (OMIM:611174)
- CEP83: nephronophthisis 18 (OMIM:615862)
- NBAS (NBAS subunit of NRZ tethering complex): short stature-optic atrophy-Pelger-Huët anomaly syndrome (OMIM:614800); infantile liver failure syndrome 2 (OMIM:616483)
- MAN2B1: alpha-mannosidosis (OMIM:248500)
- LINGO1: intellectual developmental disorder, autosomal recessive 64 (OMIM:618103)
- AP4B1: hereditary spastic paraplegia 47 (OMIM:614066)
- EDN3: Waardenburg syndrome type 4B (OMIM:613265)
- KDELR2: osteogenesis imperfecta, type 21 (OMIM:619131)
- PRDM5: brittle cornea syndrome 2 (OMIM:614170)
- ODAD4 (outer dynein arm docking complex subunit 4): primary ciliary dyskinesia 35 (OMIM:617092)
- RAP1GDS1: Alfadhel syndrome (OMIM:620655)
- SCN4A: congenital myopathy 22A, classic (OMIM:620351); congenital myopathy 22B (OMIM:620369); congenital myasthenic syndrome 16 (OMIM:614198)
- SEMA7A: cholestasis, progressive familial intrahepatic, 11 (OMIM:619874)
- SLC29A3: H syndrome (OMIM:602782)
- ACADVL: very long chain acyl-CoA dehydrogenase deficiency (OMIM:201475)
- CPAMD8: anterior segment dysgenesis 8 (OMIM:617319)
- MT-TN: mitochondrial complex IV deficiency, nuclear type 1 (OMIM:220110)
- FASTKD5: (OMIM:621431)
- BAAT: bile acid conjugation defect 1 (OMIM:619232)
- PPCS: cardiomyopathy, dilated, 2c (OMIM:618189)
- STAT2: pseudo-TORCH syndrome 3 (OMIM:618886); primary immunodeficiency with post-measles-mumps-rubella vaccine viral infection (OMIM:616636)
- PACSIN3: congenital myopathy 27 (OMIM:621343)
- CNNM2: hypomagnesemia, seizures, and impaired intellectual development 1 (OMIM:616418)
- ENO3: glycogen storage disease due to muscle beta-enolase deficiency (OMIM:612932)
- MED17 (mediator complex subunit 17): infantile cerebral and cerebellar atrophy with postnatal progressive microcephaly (OMIM:613668)
- PEX6: peroxisome biogenesis disorder 4A (Zellweger) (OMIM:614862); peroxisome biogenesis disorder 4B (OMIM:614863); Heimler syndrome 2 (OMIM:616617)
- SLC22A12: hypouricemia, renal 1 (OMIM:220150)
- PPP1R17: hypercholesterolemia, familial, 1 (OMIM:143890)
- CTPS1: combined immunodeficiency due to CTPS1 deficiency (OMIM:615897)
- SRP68: neutropenia, severe congenital, 10, autosomal recessive (OMIM:620534)
- TACSTD2: gelatinous drop-like corneal dystrophy (OMIM:204870)
- DSP: arrhythmogenic cardiomyopathy with wooly hair and keratoderma (OMIM:605676); lethal acantholytic epidermolysis bullosa (OMIM:609638)
- HARS1: Usher syndrome type 3B (OMIM:614504)
- POU1F1 (POU class 1 homeobox 1): pituitary hormone deficiency, combined, 1 (OMIM:613038)
- RTN4IP1: optic atrophy 10 with or without ataxia, impaired intellectual development, and seizures (OMIM:616732)
- TUBGCP6: microcephaly and chorioretinopathy 1 (OMIM:251270)
- ARMC9: Joubert syndrome 30 (OMIM:617622)
- CHSY1: temtamy preaxial brachydactyly syndrome (OMIM:605282)
- PRICKLE1: epilepsy, progressive myoclonic, 1B (OMIM:612437)
- GCDH: glutaryl-CoA dehydrogenase deficiency (OMIM:231670)
- PYROXD1: myofibrillar myopathy 8 (OMIM:617258)
- AKR1D1: congenital bile acid synthesis defect 2 (OMIM:235555)
- FLII: cardiomyopathy, dilated, 2j (OMIM:620635)
- SMAD2: congenital heart defects, multiple types, 8, with or without heterotaxy (OMIM:619657)
- KYNU: encephalopathy due to hydroxykynureninuria (OMIM:236800); vertebral, cardiac, renal, and limb defects syndrome 2 (OMIM:617661)
- XPC: xeroderma pigmentosum group C (OMIM:278720)
- SCP2: sterol carrier protein 2 deficiency (OMIM:613724)
- GNMT: glycine N-methyltransferase deficiency (OMIM:606664)
- WSB2 (WD repeat and SOCS box containing 2): Luo-Agrawal neurodevelopmental syndrome (OMIM:621552)
- KCNV2: cone dystrophy with supernormal rod response (OMIM:610356)
- CAV1 (caveolin 1): congenital generalized lipodystrophy type 3 (OMIM:612526)
- LARP7: microcephalic primordial dwarfism, Alazami type (OMIM:615071)
- PLEKHG2: leukodystrophy and acquired microcephaly with or without dystonia; (OMIM:616763)
- MPI: MPI-congenital disorder of glycosylation (OMIM:602579)
- DST: hereditary sensory and autonomic neuropathy type 6 (OMIM:614653); lethal congenital contracture syndrome 12 (OMIM:621511); congenital myopathy 29 (OMIM:621510); 1 more
- MTTP: abetalipoproteinemia (OMIM:200100)
- SLC35C1: leukocyte adhesion deficiency type II (OMIM:266265, 20/20)
- AMACR: alpha-methylacyl-CoA racemase deficiency (OMIM:614307); congenital bile acid synthesis defect 4 (OMIM:214950)
- EDNRB: Waardenburg syndrome type 4A (OMIM:277580); ABCD syndrome (OMIM:600501)
- GDF1: right atrial isomerism (OMIM:208530)
- JAK2 (Janus kinase 2): Budd-Chiari syndrome (OMIM:600880)
- NECTIN1: cleft lip/palate-ectodermal dysplasia syndrome (OMIM:225060)
- DLG5: Yuksel-Vogel-Bauer syndrome (OMIM:620703)
- GLS: developmental and epileptic encephalopathy, 71 (OMIM:618328); global developmental delay, progressive ataxia, and elevated glutamine (OMIM:618412)
- CARD11: severe combined immunodeficiency due to CARD11 deficiency (OMIM:615206)
- TULP3: hepatorenocardiac degenerative fibrosis (OMIM:619902)
- LDLRAP1: hypercholesterolemia, familial, 4 (OMIM:603813)
- COG5: COG5-congenital disorder of glycosylation (OMIM:613612)
- FANCI: Fanconi anemia complementation group I (OMIM:609053, 20/20)
- NBN: Nijmegen breakage syndrome (OMIM:251260)
- AK1: hemolytic anemia due to adenylate kinase deficiency (OMIM:612631)
- IL21: IL21-related infantile inflammatory bowel disease (OMIM:615767)
- PGBD5: neurodevelopmental disorder with seizures, hypotonia, and variable spasticity (OMIM:621482)
- NUP93: nephrotic syndrome, type 12 (OMIM:616892)
- ATP5MK: mitochondrial complex 5 (ATP synthase) deficiency, nuclear type 6 (OMIM:618683)
- PAX1: otofaciocervical syndrome 2 (OMIM:615560)
- TDP1: spinocerebellar ataxia, autosomal recessive, with axonal neuropathy 1 (OMIM:607250)
- TNFRSF13B: immunodeficiency, common variable, 2 (OMIM:240500)
- MLIP: myopathy with myalgia, increased serum creatine kinase, and with or without episodic rhabdomyolysis 1 (OMIM:620138)
- CRPPA: muscular dystrophy-dystroglycanopathy (congenital with brain and eye anomalies), type A, 7 (OMIM:614643); autosomal recessive limb-girdle muscular dystrophy type 2U (OMIM:616052)
- CCDC174: severe hypotonia-psychomotor developmental delay-strabismus-cardiac septal defect syndrome (OMIM:616816)
- AQP2: diabetes insipidus, nephrogenic, autosomal (OMIM:125800)
- CEP57: mosaic variegated aneuploidy syndrome 2 (OMIM:614114)
- PEX13: peroxisome biogenesis disorder 11B (OMIM:614885); peroxisome biogenesis disorder 11A (Zellweger) (OMIM:614883)
- RNF212: spermatogenic failure 62 (OMIM:619673)
- TBX19: congenital isolated adrenocorticotropic hormone deficiency (OMIM:201400)
- ACO2: infantile cerebellar-retinal degeneration (OMIM:614559); optic atrophy 9 (OMIM:616289)
- MCCC1: 3-methylcrotonyl-CoA carboxylase 1 deficiency (OMIM:210200)
- SLC17A5: Salla disease (OMIM:604369); free sialic acid storage disease, infantile form (OMIM:269920)
- CD274: infantile onset multisystem autoimmune disease 5 (OMIM:621235)
- SP110 (SP110 nuclear body protein): hepatic veno-occlusive disease-immunodeficiency syndrome (OMIM:235550)
- SHMT2: neurodevelopmental disorder with cardiomyopathy, spasticity, and brain abnormalities (OMIM:619121)
- LIG3: mitochondrial DNA depletion syndrome 20 (mngie type) (OMIM:619780)
- UBE2T: Fanconi anemia complementation group T (OMIM:616435)
- PLA2G4A: cytosolic phospholipase-A2 alpha deficiency associated bleeding disorder (OMIM:618372)
- DSC2: arrhythmogenic right ventricular dysplasia 11 (OMIM:610476)
- MAN1B1: Rafiq syndrome (OMIM:614202)
- SLC35D1: schneckenbecken dysplasia (OMIM:269250)
- CFAP300: ciliary dyskinesia, primary, 38 (OMIM:618063)
- TRMU: acute infantile liver failure due to synthesis defect of mtDNA-encoded proteins (OMIM:613070)
- ALG14 (ALG14 UDP-N-acetylglucosaminyltransferase subunit): congenital myasthenic syndrome 15 (OMIM:616227); (OMIM:619031); myopathy, epilepsy, and progressive cerebral atrophy (OMIM:619036)
- SCO2: cardioencephalomyopathy, fatal infantile, due to cytochrome c oxidase deficiency 1 (OMIM:604377); mitochondrial complex IV deficiency, nuclear type 1 (OMIM:220110)
- AMHR2: persistent Mullerian duct syndrome (OMIM:261550)
- ERAL1 (Era like 12S mitochondrial rRNA chaperone 1): Perrault syndrome 6 (OMIM:617565)
- SLC36A2: iminoglycinuria (OMIM:242600)
- CLN5: neuronal ceroid lipofuscinosis 5 (OMIM:256731)
- TBCD: early-onset progressive diffuse brain atrophy-microcephaly-muscle weakness-optic atrophy syndrome (OMIM:617193)
- KARS1: autosomal recessive nonsyndromic hearing loss 89 (OMIM:613916); DEAFNESS, CONGENITAL, AND ADULT-ONSET PROGRESSIVE LEUKOENCEPHALOPATHY (OMIM:619196); leukoencephalopathy, progressive, infantile-onset, with or without deafness (OMIM:619147); 1 more
- ADA2: Sneddon syndrome (OMIM:182410); deficiency of adenosine deaminase 2 (OMIM:615688)
- IFT81: short-rib thoracic dysplasia 19 with or without polydactyly (OMIM:617895)
- SMO: congenital hypothalamic hamartoma syndrome (OMIM:241800)
- CEP41 (centrosomal protein 41): Joubert syndrome 15 (OMIM:614464)
- ERCC1: cerebrooculofacioskeletal syndrome 4 (OMIM:610758)
- GHRL: inherited obesity (OMIM:601665)
- AEBP1: Ehlers-Danlos syndrome, classic-like, 2 (OMIM:618000, 20/20)
- CAMK2A: intellectual developmental disorder, autosomal recessive 63 (OMIM:618095)
- SGSH: mucopolysaccharidosis type 3A (OMIM:252900)
- DARS1: hypomyelination with brain stem and spinal cord involvement and leg spasticity (OMIM:615281)
- COCH: hearing loss, autosomal recessive 110 (OMIM:618094)
- COLEC10: 3MC syndrome 3 (OMIM:248340)
- KCNJ10: autosomal recessive nonsyndromic hearing loss 4 (OMIM:600791); EAST syndrome (OMIM:612780); Pendred syndrome (OMIM:274600)
- IARS2: cataract-growth hormone deficiency-sensory neuropathy-sensorineural hearing loss-skeletal dysplasia syndrome (OMIM:616007)
- RDH8: Stargardt disease 5 (OMIM:621259)
- CA5A: hyperammonemic encephalopathy due to carbonic anhydrase VA deficiency (OMIM:615751)
- POLR3B: leukodystrophy, hypomyelinating, 7, with or without oligodontia and/or hypogonadotropic hypogonadism (OMIM:607694); leukodystrophy, hypomyelinating, 8, with or without oligodontia and/or hypogonadotropic hypogonadism (OMIM:614381)
- COG7: COG7-congenital disorder of glycosylation (OMIM:608779)
- HLA-DQB1: celiac disease (OMIM:212750)
- WRAP53: dyskeratosis congenita, autosomal recessive 3 (OMIM:613988)
- BBS9: Bardet-Biedl syndrome 9 (OMIM:615986)
- COQ2: coenzyme Q10 deficiency, primary, 1 (OMIM:607426); multiple system atrophy (OMIM:146500)
- APOB: familial hypobetalipoproteinemia 1 (OMIM:615558)
- POLG: progressive external ophthalmoplegia with mitochondrial DNA deletions, autosomal recessive 1 (OMIM:258450); sensory ataxic neuropathy, dysarthria, and ophthalmoparesis (OMIM:607459); mitochondrial DNA depletion syndrome 1 (OMIM:603041); 2 more
- INTS11: neurodevelopmental disorder with motor and language delay, ocular defects, and brain abnormalities (OMIM:620428)
- FGFR3: camptodactyly-tall stature-scoliosis-hearing loss syndrome (OMIM:610474)
- TNNT1: nemaline myopathy 5B, autosomal recessive, childhood-onset (OMIM:620386); nemaline myopathy 5 (OMIM:605355)
- ADAMTS10: Weill-Marchesani syndrome 1 (OMIM:277600)
- CFAP70: spermatogenic failure 41 (OMIM:618670)
- ASTL (astacin like metalloendopeptidase): oocyte maturation defect 11 (OMIM:619643)
- EFL1: Shwachman-Diamond syndrome 2 (OMIM:617941)
- DGAT1: congenital diarrhea 7 with exudative enteropathy (OMIM:615863)
- CFAP221: primary ciliary dyskinesia 55 (OMIM:279000)
- CRB1: retinitis pigmentosa 12 (OMIM:600105); Leber congenital amaurosis 8 (OMIM:613835)
- PI4KA (phosphatidylinositol 4-kinase alpha): hereditary spastic paraplegia 84 (OMIM:619621); polymicrogyria, perisylvian, with cerebellar hypoplasia and arthrogryposis (OMIM:616531); Gastrointestinal Defects and Immunodeficiency Syndrome 2 (OMIM:619708)
- ABHD5: Dorfman-Chanarin disease (OMIM:275630)
- CTSF (cathepsin F): neuronal ceroid lipofuscinosis 13 (OMIM:615362)
- PDCD6IP: microcephaly 29, primary, autosomal recessive (OMIM:620047)
- NPHP1: Senior-Loken syndrome 1 (OMIM:266900); Joubert syndrome with renal defect (OMIM:609583); nephronophthisis 1 (OMIM:256100)
- USP18: pseudo-TORCH syndrome 2 (OMIM:617397)
- CNTNAP2: cortical dysplasia-focal epilepsy syndrome (OMIM:610042)
- ARSA: metachromatic leukodystrophy, juvenile form (OMIM:250100)
- SECISBP2: thyroid hormone metabolism, abnormal 1 (OMIM:609698)
- ZP2 (zona pellucida glycoprotein 2): oocyte maturation defect 6 (OMIM:618353)
- CRTAP: osteogenesis imperfecta type 7 (OMIM:610682)
- SRCAP: developmental delay, hypotonia, musculoskeletal defects, and behavioral abnormalities (OMIM:619595)
- HPS5: Hermansky-Pudlak syndrome 5 (OMIM:614074)
- NUP54: dystonia 37, early-onset, with striatal lesions (OMIM:620427)
- CCDC141: hypogonadotropic hypogonadism 7 with or without anosmia (OMIM:146110)
- LIPC: hyperlipidemia due to hepatic triglyceride lipase deficiency (OMIM:614025)
- SMARCAL1: Schimke immuno-osseous dysplasia (OMIM:242900)
- PRKN: autosomal recessive juvenile Parkinson disease 2 (OMIM:600116)
- GRXCR2: autosomal recessive nonsyndromic hearing loss 101 (OMIM:615837)
- SUCLG1: mitochondrial DNA depletion syndrome 9 (OMIM:245400)
- UBR1 (ubiquitin protein ligase E3 component n-recognin 1): Johanson-Blizzard syndrome (OMIM:243800)
- RFT1: RFT1-congenital disorder of glycosylation (OMIM:612015)
- MINAR2 (membrane integral NOTCH2 associated receptor 2): hearing loss, autosomal recessive 120 (OMIM:620238)
- C1QC: C1q Deficiency 3 (OMIM:620322)
- PCARE: retinitis pigmentosa 54 (OMIM:613428)
- TAF2: microcephaly-thin corpus callosum-intellectual disability syndrome (OMIM:615599)
- RBCK1: polyglucosan body myopathy 1 with or without immunodeficiency (OMIM:615895)
- MPZ: Charcot-Marie-Tooth disease type 3 (OMIM:145900)
- GALNT3: tumoral calcinosis, hyperphosphatemic, familial, 1 (OMIM:211900)
- ZBTB11: intellectual developmental disorder, autosomal recessive 69 (OMIM:618383)
- PHKB: glycogen storage disease IXb (OMIM:261750)
- SPPL2A: immunodeficiency 86 (OMIM:619549)
- DHDDS: (OMIM:621567); retinitis pigmentosa 59 (OMIM:613861)
- PDHA2: spermatogenic failure 70 (OMIM:619828)
- SURF1: Charcot-Marie-Tooth disease type 4K (OMIM:616684); mitochondrial complex IV deficiency, nuclear type 1 (OMIM:220110)
- TRAPPC9: intellectual developmental disorder, autosomal recessive 13 (OMIM:613192)
- YY1AP1: grange syndrome (OMIM:602531)
- HIBCH: 3-hydroxyisobutyryl-CoA hydrolase deficiency (OMIM:250620)
- INTS8: neurodevelopmental disorder with cerebellar hypoplasia and spasticity (OMIM:618572)
- AK9: spermatogenic failure 89 (OMIM:620705)
- CPE (carboxypeptidase E): BDV syndrome (OMIM:619326)
- CIROP: visceral heterotaxy 12 (OMIM:619702)
- DNAJC6 (DnaJ heat shock protein family (Hsp40) member C6): juvenile onset Parkinson disease 19A (OMIM:615528)
- NBEAL2: gray platelet syndrome (OMIM:139090)
- MYOD1: myopathy, congenital, with diaphragmatic defects, respiratory insufficiency, and dysmorphic facies (OMIM:618975)
- EXT2: seizures-scoliosis-macrocephaly syndrome (OMIM:616682)
- CDC14A: autosomal recessive nonsyndromic hearing loss 32 (OMIM:608653)
- ADSL: adenylosuccinate lyase deficiency (OMIM:103050)
- NHEJ1: Cernunnos-XLF deficiency (OMIM:611291); Microphthalmia/Coloboma 13 (OMIM:620968)
- MYSM1 (Myb like, SWIRM and MPN domains 1): bone marrow failure syndrome 4 (OMIM:618116)
- ACBD6 (acyl-CoA binding domain containing 6): neurodevelopmental disorder with progressive movement abnormalities (OMIM:620785)
- AMT: glycine encephalopathy 2 (OMIM:620398)
- SAG: Oguchi disease-1 (OMIM:258100); retinitis pigmentosa 47 (OMIM:613758)
- CRYBB1: cataract 17 multiple types (OMIM:611544)
- NTNG2: neurodevelopmental disorder with behavioral abnormalities, absent speech, and hypotonia (OMIM:618718)
- ATP5PO: mitochondrial complex V (ATP synthase) deficiency, nuclear type 7 (OMIM:620359)
- RASGRP2: platelet-type bleeding disorder 18 (OMIM:615888)
- PNPLA6: hereditary spastic paraplegia 39 (OMIM:612020); Laurence-Moon syndrome (OMIM:245800); Boucher-Neuhauser syndrome (OMIM:215470); 1 more
- FUT2: Bombay phenotype (OMIM:616754)
- OTULIN: autoinflammation, panniculitis, and dermatosis syndrome, autosomal recessive (OMIM:617099)
- SUPT7L: FISCHER-ZIRNSAK PROGEROID SYNDROME (OMIM:621130)
- TFR2: hemochromatosis type 3 (OMIM:604250)
- MFN2: Charcot-Marie-Tooth disease, axonal, autosomal recessive, type 2a2b; (OMIM:617087)
- UQCRB: mitochondrial complex III deficiency nuclear type 3 (OMIM:615158)
- FBXO7: parkinsonian-pyramidal syndrome (OMIM:260300)
- EPB42: hereditary spherocytosis type 5 (OMIM:612690)
- SIGMAR1: autosomal recessive distal spinal muscular atrophy 2 (OMIM:605726); amyotrophic lateral sclerosis type 16 (OMIM:614373)
- PTF1A: pancreatic agenesis 2 (OMIM:615935); permanent neonatal diabetes mellitus-pancreatic and cerebellar agenesis syndrome (OMIM:609069)
- NNT: glucocorticoid deficiency 4 (OMIM:614736)
- ATF6: achromatopsia 7 (OMIM:616517)
- LAMB3: junctional epidermolysis bullosa, non-Herlitz type (OMIM:226650); junctional epidermolysis bullosa Herlitz type (OMIM:226700)
- NALCN: hypotonia, infantile, with psychomotor retardation and characteristic facies 1 (OMIM:615419)
- CLDN14 (claudin 14): autosomal recessive nonsyndromic hearing loss 29 (OMIM:614035)
- KIF15: braddock-carey syndrome 2 (OMIM:619981)
- MOCS3: Molybdenum cofactor deficiency, type B2 (OMIM:621373)
- CLCN1: Becker disease (OMIM:255300); myotonia congenita, autosomal recessive (OMIM:255700)
- FTO: lethal polymalformative syndrome, Boissel type (OMIM:612938); (OMIM:612460)
- UBAP1L: Zeitz-Han retinal dystrophy (OMIM:621558)
- ATP13A2: Kufor-Rakeb syndrome (OMIM:606693); autosomal recessive spastic paraplegia type 78 (OMIM:617225)
- MSTN: myostatin-related muscle hypertrophy (OMIM:614160)
- NUP37: microcephaly 24, primary, autosomal recessive (OMIM:618179)
- GMPPB: muscular dystrophy-dystroglycanopathy (congenital with brain and eye anomalies), type A14 (OMIM:615350); muscular dystrophy-dystroglycanopathy type B14 (OMIM:615351); autosomal recessive limb-girdle muscular dystrophy type 2T (OMIM:615352)
- MTRFR: hereditary spastic paraplegia 55 (OMIM:615035); combined oxidative phosphorylation defect type 7 (OMIM:613559)
- CYP1B1: Glaucoma 3, Primary Infantile, B (OMIM:600975); glaucoma 3A (OMIM:231300); anterior segment dysgenesis 6 (OMIM:617315)
- ATR: Seckel syndrome 1 (OMIM:210600)
- NSMCE2: Seckel syndrome 10 (OMIM:617253)
- AURKC (aurora kinase C): spermatogenic failure 5 (OMIM:243060)
- BRAT1: neurodevelopmental disorder with cerebellar atrophy and with or without seizures (OMIM:618056); neonatal-onset encephalopathy with rigidity and seizures (OMIM:614498)
- PDE6B: retinitis pigmentosa 40 (OMIM:613801)
- NIN: Seckel syndrome 7 (OMIM:614851)
- MCM10: immunodeficiency 80 with or without congenital cardiomyopathy (OMIM:619313)
- AP1S1: MEDNIK syndrome (OMIM:609313)
- AIRE: autoimmune polyendocrine syndrome type 1 (OMIM:240300)
- CHRND (cholinergic receptor nicotinic delta subunit): lethal multiple pterygium syndrome (OMIM:253290); congenital myasthenic syndrome 3B (OMIM:616322); congenital myasthenic syndrome 3C (OMIM:616323)
- OGDH: oxoglutaricaciduria (OMIM:203740)
- ORC4: Meier-Gorlin syndrome 2 (OMIM:613800)
- MANBA: beta-mannosidosis (OMIM:248510)
- UBE3C: neurodevelopmental disorder with absent speech and movement and behavioral abnormalities (OMIM:620270)
- HADHB: mitochondrial trifunctional protein deficiency 2 (OMIM:620300)
- MEIOB: premature ovarian failure 23 (OMIM:620686); spermatogenic failure 22 (OMIM:617706)
- IREB2: neurodegeneration, early-onset, with choreoathetoid movements and microcytic anemia (OMIM:618451)
- ARHGEF1: immunodeficiency 62 (OMIM:618459)
- IRF4: immunodeficiency 131 (OMIM:621097)
- IL12B: Mendelian susceptibility to mycobacterial diseases due to complete IL12B deficiency (OMIM:614890)
- DYNC2LI1 (dynein cytoplasmic 2 light intermediate chain 1): short-rib thoracic dysplasia 15 with polydactyly (OMIM:617088)
- GATC: combined oxidative phosphorylation deficiency 42 (OMIM:618839)
- LEMD2: cataract 46 juvenile-onset (OMIM:212500)
- PPIP5K2: hearing loss, autosomal recessive 100 (OMIM:618422)
- TPO: thyroid dyshormonogenesis 2A (OMIM:274500)
- CLRN1: Usher syndrome type 3A (OMIM:276902); retinitis pigmentosa (OMIM:268000); retinitis pigmentosa 61 (OMIM:614180)
- TRPM6: intestinal hypomagnesemia 1 (OMIM:602014)
- BPNT2: chondrodysplasia with joint dislocations, gPAPP type (OMIM:614078)
- NDUFAF3: mitochondrial complex I deficiency, nuclear type 18 (OMIM:618240)
- ANO5: Miyoshi muscular dystrophy 3 (OMIM:613319); autosomal recessive limb-girdle muscular dystrophy type 2L (OMIM:611307)
- AVIL: nephrotic syndrome, type 21 (OMIM:618594)
- VPS37A: hereditary spastic paraplegia 53 (OMIM:614898)
